Organism: Rattus norvegicus
Source: Alliance of Genome Resources disease annotations
Evidence codes: IEA electronic annotation

Associated genes (1):
- Mgme1 (mitochondrial genome maintenance exonuclease 1): implicated via orthology, IEA based on MGME1 (Hsa)

Disease: mitochondrial DNA depletion syndrome 11
A mitochondrial DNA depletion syndrome that is characterized by onset in childhood or adulthood of progressive external ophthalmoplegia (PEO), muscle weakness and atrophy, exercise intolerance, and respiratory insufficiency due to muscle weakness, and has material basis in autosomal recessive inheritance of homozygous mutation in the mitochondrial genome maintenance exonuclease 1 gene on chromosome 20p11.
Identifier: DOID:0080129
Synonyms: MGME1-related condition; MTDPS11; progressive external ophthalmoplegia-myopathy-emaciation syndrome
Parent terms: is a autosomal recessive disease; is a mitochondrial DNA depletion syndrome; is a ophthalmoplegia; is a mitochondrial myopathy
